Organism: Mus musculus
Source: Gene Ontology annotations
Aspect: biological process
Further genes annotated only to more specific terms: 945
Evidence codes: IBA biological aspect of ancestor; IDA direct assay; IEA electronic annotation; IGI genetic interaction; IMP mutant phenotype; ISO sequence orthology; ISS sequence or structural similarity

Genes annotated directly (53):
- Arx (aristaless related homeobox): involved in, IBA; IEA
- Ascl1 (achaete-scute family bHLH transcription factor 1): acts upstream of or within, IMP (results in development of autonomic neuron) PMID:8845150; IMP (occurs in nasal pit epithelium; results in development of olfactory receptor cell) PMID:9108377 | involved in, IDA PMID:24243019
- Atp8a2 (ATPase, aminophospholipid transporter-like, class I, type 8A, member 2): acts upstream of or within, IMP (results in development of motor neuron) PMID:1634998 | involved in, IBA
- Becn1 (beclin 1, autophagy related): acts upstream of or within, IMP PMID:18497889
- Cntf (ciliary neurotrophic factor): acts upstream of or within, IGI with Lif PMID:15716414
- Ctf1 (cardiotrophin 1): acts upstream of or within, IGI with Cntf PMID:15716414; IGI with Lif PMID:15716414
- Dipk1c (divergent protein kinase domain 1C): acts upstream of or within, IMP PMID:35858575
- En1 (engrailed 1): acts upstream of or within, IGI with En2 (occurs in midbrain; results in development of dopaminergic neuron) PMID:11312297; IMP PMID:23863478
- En2 (engrailed 2): acts upstream of or within, IGI with En1 (occurs in midbrain; results in development of dopaminergic neuron) PMID:11312297
- Fig4 (FIG4 phosphoinositide 5-phosphatase): acts upstream of or within, IMP (occurs in dorsal root ganglion; results in development of neuron) PMID:17572665; IMP (occurs in trigeminal ganglion; results in development of neuron) PMID:17572665; IMP (occurs in sciatic nerve; results in development of neuron) PMID:17572665; IGI with Mtmr2 (occurs in cerebral cortex) PMID:22028665; 2 more
- Gabra5 (gamma-aminobutyric acid type A receptor subunit alpha 5): involved in, IMP PMID:17021187
- Gabrb2 (gamma-aminobutyric acid type A receptor subunit beta 2): involved in, IMP PMID:17021187
- Gabrb3 (GABRB3, gamma-aminobutyric acid type A receptor subunit beta 3): involved in, IMP PMID:17021187
- Gfra3 (glial cell line derived neurotrophic factor family receptor alpha 3): acts upstream of or within, IMP (occurs in superior cervical ganglion; results in development of neuron) PMID:10482239
- Git1 (GIT ArfGAP 1): involved in, IMP PMID:25792865
- Gli2 (GLI-Kruppel family member GLI2): acts upstream of or within, IMP (occurs in spinal cord; results in development of spinal accessory motor neuron) PMID:16267219
- Htra2 (HtrA serine peptidase 2): acts upstream of or within, IMP (occurs in spinal cord; results in development of motor neuron) PMID:8325640
- Htt (huntingtin): acts upstream of or within, IMP PMID:10082833; IMP PMID:16978870; IMP PMID:7774020
- Ihh (Indian hedgehog): acts upstream of or within, IMP PMID:10821773
- Lif (leukemia inhibitory factor): acts upstream of or within, IGI with Cntf PMID:15716414
- Mef2c (myocyte enhancer factor 2C): involved in, IMP PMID:18599437
- Mest (mesoderm specific transcript): involved in, IMP PMID:28133444
- Mfsd8 (major facilitator superfamily domain containing 8): acts upstream of or within, IMP PMID:26681805
- Mtmr2 (myotubularin related protein 2): acts upstream of or within, IGI with Fig4 PMID:22028665
- Mturn (maturin, neural progenitor differentiation regulator homolog (Xenopus)): acts upstream of or within, ISS PMID:24095902
- Myt1l (myelin transcription factor 1-like): involved in, IDA PMID:24243019; IDA PMID:28379941
- Ncam1 (neural cell adhesion molecule 1): involved in, ISO
- Ndn (necdin, MAGE family member): acts upstream of or within, IMP (occurs in dorsal root ganglion; results in development of sensory neuron) PMID:16049186
- Ndufs4 (NADH:ubiquinone oxidoreductase core subunit S4): acts upstream of or within, IMP PMID:26363424
- Neurod2 (neurogenic differentiation 2): acts upstream of or within, IMP PMID:16203979
- Neurod4 (neurogenic differentiation 4): acts upstream of or within, IMP (occurs in trigeminal ganglion; results in development of motor neuron) PMID:15976074
- Nr2f6 (nuclear receptor subfamily 2, group F, member 6): acts upstream of or within, IMP PMID:15741322
- Nrp1 (neuropilin 1): involved in, IMP (occurs in neuroendocrine cell) PMID:21828096
- Ntf3 (neurotrophin 3): acts upstream of or within, IMP (occurs in dorsal root ganglion; results in development of primary sensory neuron (sensu Teleostei)) PMID:8809809
- Ntrk1 (neurotrophic tyrosine kinase, receptor, type 1): acts upstream of or within, ISO PMID:27655914
- Pbx3 (pre B cell leukemia homeobox 3): acts upstream of or within, IMP (occurs in spinal cord) PMID:18155191 | involved in, IBA
- Pitx3 (paired-like homeodomain transcription factor 3): acts upstream of or within, IMP (occurs in midbrain; results in development of dopaminergic neuron) PMID:14973278
- Pou3f2 (POU domain, class 3, transcription factor 2): involved in, IDA PMID:24243019
- Psen1 (presenilin 1): acts upstream of or within, IMP PMID:12391611 | involved in, IMP PMID:21325529
- Runx1 (runt related transcription factor 1): acts upstream of or within, IMP PMID:16446141
- Scyl1 (SCY1-like 1 (S. cerevisiae)): acts upstream of or within, IGI with Scyl3 (occurs in sciatic nerve) PMID:29437892
- Scyl3 (SCY1-like 3 (S. cerevisiae)): acts upstream of or within, IGI with Scyl1 (occurs in sciatic nerve) PMID:29437892
- Secisbp2 (SECIS binding protein 2): acts upstream of or within, IMP (results in development of striatum neuron) PMID:24844465
- Snap91 (synaptosomal-associated protein 91): involved in, ISO
- Sod2 (superoxide dismutase 2, mitochondrial): acts upstream of or within, IMP PMID:8790408
- Tgfb2 (transforming growth factor, beta 2): involved in, IMP PMID:16257223
- Thoc2l (THO complex subunit 2-like): involved in, ISO
- Trp73 (transformation related protein 73): acts upstream of or within, IMP PMID:12427836
- Ugcg (UDP-glucose ceramide glucosyltransferase): involved in, IMP PMID:16109770
- Vegfa (vascular endothelial growth factor A): involved in, IMP (occurs in neuroendocrine cell) PMID:21828096
- Vsx1 (visual system homeobox 1): acts upstream of or within, IMP (occurs in retina inner plexiform layer; results in development of retinal bipolar neuron) PMID:14745032; IMP (occurs in retina inner plexiform layer; results in development of retinal bipolar neuron) PMID:15043821 | involved in, IBA
- Xbp1 (X-box binding protein 1): involved in, IDA PMID:24753614
- Zbtb18 (zinc finger and BTB domain containing 18): acts upstream of or within, IMP PMID:19409883

Genes annotated directly: involved in, IEA (7):
- Atat1 (alpha tubulin acetyltransferase 1)
- Dpysl3 (dihydropyrimidinase-like 3)
- Kdm1a (lysine (K)-specific demethylase 1A)
- Map1b (microtubule-associated protein 1B)
- Myo7a (myosin VIIA)
- Pacsin1 (protein kinase C and casein kinase substrate in neurons 1)
- Syn1 (synapsin I)

Genes annotated directly: involved in, IBA (13):
- Alx1 (ALX homeobox 1)
- Alx3 (aristaless-like homeobox 3)
- Alx4 (aristaless-like homeobox 4)
- Dmd (dystrophin, muscular dystrophy)
- Drgx (dorsal root ganglia homeobox)
- Isx (intestine specific homeobox)
- Lingo1 (leucine rich repeat and Ig domain containing 1)
- Pbx1 (pre B cell leukemia homeobox 1)
- Pbx2 (pre B cell leukemia homeobox 2)
- Pbx4 (pre B cell leukemia homeobox 4)
- Phox2a (paired-like homeobox 2a)
- Phox2b (paired-like homeobox 2b)
- Rhox13 (reproductive homeobox 13)

Genes annotated directly: involved in, ISS; IEA; ISO (5):
- Hs6st1 (heparan sulfate 6-O-sulfotransferase 1)
- Tdp2 (tyrosyl-DNA phosphodiesterase 2)
- Tenm4 (teneurin transmembrane protein 4)
- Thoc2 (THO complex 2)
- Ugdh (UDP-glucose dehydrogenase)

Shown not to apply (1):
- Htt : acts upstream of or within, IMP PMID:10037472

GO term: neuron development
The process whose specific outcome is the progression of a neuron over time, from initial commitment of the cell to a specific fate, to the fully functional differentiated cell.
Identifier: GO:0048666
Parent terms: is a cell development; part of neuron differentiation
Child terms with annotated genes: noradrenergic neuron development (5); neuron recognition (54); central nervous system neuron development (113); neuron projection development (830); neuromast hair cell development (2); photoreceptor cell development (68); neuron maturation (52); cell morphogenesis involved in neuron differentiation (509); peripheral nervous system neuron development (11); inner ear receptor cell development (71)
